Gene group: Cytochrome p450 (CYP450)
Species: Drosophila melanogaster
Database: FlyBase gene groups
Identifier: FBgg0001222
Parent terms: subgroup of Monooxygenases (MOOX)
Child terms with annotated genes: Cytochrome p450 - cyp2 clan (CYP450-CYP2) (7); Cytochrome p450 - cyp3 clan (CYP450-CYP3) (36); Cytochrome p450 - mito clan (CYP450-MITO) (12); Cytochrome p450 - cyp4 clan (CYP450-CYP4) (32)

Cytochrome p450 - cyp2 clan (CYP450-CYP2) (7):
- Cyp303a1 (Cytochrome P450 303a1)
- spo (spook)
- Cyp305a1 (Cytochrome P450 305a1)
- Cyp18a1 (Cytochrome P450 18a1)
- spok (spookier)
- phtm (phantom)
- Cyp304a1 (Cytochrome P450 304a1)

Cytochrome p450 - cyp3 clan (CYP450-CYP3) (36):
- Cyp6a17 (Cytochrome P450 6a17)
- Cyp317a1 (Cytochrome P450 317a1)
- Cyp9c1 (Cytochrome P450 9c1)
- Cyp308a1 (Cytochrome P450 308a1)
- Cyp9f2 (Cytochrome P450 9f2)
- Cyp6a2 (Cytochrome P450 6a2)
- Cyp28d1 (Cytochrome P450 28d1)
- Cyp6u1 (Cytochrome P450 6u1)
- Cyp6d5 (Cytochrome P450 6d5)
- Cyp6a21 (Cytochrome P450 6a21)
- Cyp6a9 (Cytochrome P450 6a9)
- Cyp9b1 (Cytochrome P450 9b1)
- Cyp6g1 (Cytochrome P450 6g1)
- Cyp6g2 (Cytochrome P450 6g2)
- Cyp6v1 (Cytochrome P450 6v1)
- Cyp6a14 (Cytochrome P450 6a14)
- Cyp6t1 (Cytochrome P450 6t1)
- Cyp6a22 (Cytochrome P450 6a22)
- Cyp310a1 (Cytochrome P450 310a1)
- Cyp9b2 (Cytochrome P450 9b2)
- Cyp6d4 (Cytochrome P450 6d4)
- Cyp6a8 (Cytochrome P450 6a8)
- Cyp309a1 (Cytochrome P450 309a1)
- Cyp9h1 (Cytochrome P450 9h1)
- Cyp6w1 (Cytochrome P450 6w1)
- Cyp6d2 (Cytochrome P450 6d2)
- Cyp28a5 (Cytochrome P450 28a5)
- Cyp309a2 (Cytochrome P450 309a2)
- Cyp6a19 (Cytochrome P450 6a19)
- Cyp28c1 (Cytochrome P450 28c1)
- Cyp6t3 (Cytochrome P450 6t3)
- Cyp6a23 (Cytochrome P450 6a23)
- Cyp6a13 (Cytochrome P450 6a13)
- Cyp28d2 (Cytochrome P450 28d2)
- Cyp6a18 (Cytochrome P450 6a18)
- Cyp6a20 (Cytochrome P450 6a20)

Cytochrome p450 - mito clan (CYP450-MITO) (12):
Cyp12a4, Cyp12a5, Cyp12b2, Cyp12c1, Cyp12d1-d, Cyp12d1-p, Cyp12e1, Cyp301a1, Cyp49a1, dib, sad, shd

Cytochrome p450 - cyp4 clan (CYP450-CYP4) (32):
- Cyp313a2 (Cytochrome P450 313a2)
- Cyp4e1 (Cytochrome P450 4e1)
- Cyp4e3 (Cytochrome P450 4e3)
- Cyp4ad1 (Cytochrome P450 4ad1)
- Cyp313a3 (Cytochrome P450 313a3)
- Cyp4d8 (Cytochrome P450 4d8)
- Cyp316a1 (Cytochrome P450 316a1)
- Cyp313a5 (Cytochrome P450 313a5)
- Cyp4ac3 (Cytochrome P450 4ac3)
- Cyp4d1 (Cytochrome P450 4d1)
- Cyp4ac1 (Cytochrome P450 4ac1)
- Cyp4p3 (Cytochrome P450 4p3)
- Cyp4d14 (Cytochrome P450 4d14)
- Cyp4s3 (Cytochrome P450 4s3)
- Cyp4aa1 (Cytochrome P450 4aa1)
- Cyp313b1 (Cytochrome P450 313b1)
- Cyp312a1 (Cytochrome P450 312a1)
- Cyp318a1 (Cytochrome P450 318a1)
- Cyp4ac2 (Cytochrome P450 4ac2)
- Cyp4d2 (Cytochrome P450 4d2)
- Cyp4g1 (Cytochrome P450 4g1)
- Cyp4ae1 (Cytochrome P450 4ae1)
- Cyp4e2 (Cytochrome P450 4e2)
- Cyp4p1 (Cytochrome P450 4p1)
- Cyp4d20 (Cytochrome P450 4d20)
- Cyp4d21 (Cytochrome P450 4d21)
- Cyp313a4 (Cytochrome P450 313a4)
- Cyp313a1 (Cytochrome P450 313a1)
- Cyp311a1 (Cytochrome P450 311a1)
- Cyp4g15 (Cytochrome P450 4g15)
- Cyp4c3 (Cytochrome P450 4c3)
- Cyp4p2 (Cytochrome P450 4p2)
